Ramsay Hunt Paralysis Syndrome
Homo sapiens, Harmonizome dataset DisGeNET Gene-Disease Associations

Link: https://www.disgenet.org/browser/0/1/0/C0242423
Set type: disease
Association: gene-disease associations curated from genetic association studies
Measurement: genetic association by data aggregation from genome-wide association and other genetic association studies

Genes (28):
- NGF (nerve growth factor)
- DRD2 (dopamine receptor D2)
- PNOC (prepronociceptin)
- PRKN (parkin RBR E3 ubiquitin protein ligase)
- POLG (DNA polymerase gamma, catalytic subunit)
- GDNF (glial cell derived neurotrophic factor)
- DDC (dopa decarboxylase)
- LRRK2 (leucine rich repeat kinase 2)
- PARK7 (Parkinsonism associated deglycase)
- SNCA (synuclein alpha)
- PRKCD (protein kinase C delta)
- PRL (prolactin)
- GBA1 (glucosylceramidase beta 1)
- SLC30A10 (solute carrier family 30 member 10)
- PINK1 (PTEN induced kinase 1)
- ATP13A2 (ATPase cation transporting 13A2)
- HTRA2 (HtrA serine peptidase 2)
- DCTN1 (dynactin subunit 1)
- SLC18A2 (solute carrier family 18 member A2)
- PDYN (prodynorphin)
- PARP1 (poly(ADP-ribose) polymerase 1)
- GSR (glutathione-disulfide reductase)
- ATP1A3 (ATPase Na+/K+ transporting subunit alpha 3)
- PRKRA (protein activator of interferon induced protein kinase EIF2AK2)
- ALDH1A1 (aldehyde dehydrogenase 1 family member A1)
- MAPT (microtubule associated protein tau)
- ALDH1A2 (aldehyde dehydrogenase 1 family member A2)
- TH (tyrosine hydroxylase)
